Organism: Homo sapiens
Source: ChEA3 tissue library, fibroblast
Content: genes co-expressed with the factor in samples of this tissue

Co-expressed genes (300):
UQCRHL, ARK2C, FGD2, ARHGAP44, MBD6, TP53AIP1, RBM34, ZNF969P, SYT12, RP5-859M6.1, GGA1, AL049794.1, PPP1R13L, CEP112, DPEP1, HNRNPA3P14, MARCHF2, AC011380.8, IBA57, HNRNPA1L3, BP-21201H5.1, RP11-364B6.2, ZNF273, TBXA2R, RP11-32B5.1,
RP11-84H6.1, DNAJC5B, PPIAP26, IDO2, RPS4XP6, AQP6, FER1L4, RP11-312J18.5, KMT5AP1, EIF4A1P5, CBX3P1, FKRP, CHMP4BP1, RP11-274B21.12, PKMP1, SLC4A1, CCT5P1, RBPJL, AC002310.17, NPM1P22, AFG3L1P, GTPBP3, HNRNPA3P6, MPPED2, RPL23AP2,
RP11-153M3.1, GFRAL, EEF1A1P13, CFL1P3, VDAC1P5, AC136289.1, FEM1A, NPM1P29, CNN2P7, RP3-347M6.2, DDX27, RP3-401D24.1, SCTR, RPL5P12, PLPP2, SLC37A2, AC083873.4, FAM220A, SLC35E3, CSF2RA, HSPA8P18, CAP1P2, HSP90AA2P, ICAM4, RPL21P108,
SPAAR, RP11-7D5.2, GAN, CFAP251, HSPA8P9, CBX3P5, RPL23AP15, RP5-928E24.4, HNRNPA1P32, ELAVL1, RP11-516A11.1, AP005901.1, RP11-804M7.1, BHMT, ENO1P1, EIF2S3B, KIAA2012, LDHAP5, NPM1P46, CTC-281F24.2, SLC25A45, PROSER3, CCT5P2, CLDN18, NPM1P27,
XRCC6P4, EIF4BP5, RPL13P, FIS1, RP11-300D11.3, UBE2MP1, RPS3AP49, TTL, ZFP91-CNTF, RPL7AP6, CTD-2347I17.1, FANCD2, ZNF493, EEF1A1P42, RP11-329N22.2, RP11-350E12.5, ANKS4B, KRT18P16, UCN3, RP1-296G17.3, GAD2, PKMP5, AC002069.5, TXNDC11, KLF15,
CTBP2P5, KRTAP4-16, OR7E148P, RBBP8P1, KLRK1, RP11-193H5.2, HNRNPA1P35, AICDA, H2BC5, RP11-638L3.4, RPS3AP52, NKAP, ASRGL1, IFNL3P1, XRCC6P2, AHCYP4, NTNG2, RPSAP9, VDAC1P8, HNRNPA1P50, STAR, RP11-260N14.1, PSMC1P10, AC092638.2, NPM1P31,
RP11-159H22.1, RP5-1100H13.3, H2AC18, FOXI2, ZNF726, CEP72, CHAF1B, STAG3L5P, CRB1, SH3BP5, THUMPD1P1, RP11-144L1.8, GDF7, SETP21, AC138645.2, KIF6, NEDD9, SUMO2P17, RPS4XP22, CTD-3214H19.4, GPRC5C, PHB1P7, RP11-490H24.5, PPIAP31, A1BG,
ERLIN2, MATN4, KRT8P44, RPS6P25, RPSAP76, H2BP2, TPM3P8, IGHVII-44-3, HNRNPA1P47, ATF6, EIF4HP1, CACNG8, RP3-375P9.2, BNIP3P28, HAUS8, PSD4, RPL7AP7, RASGRP3, RP11-252A24.2, SKA2P1, LAT, RP11-561N12.2, LDHAP7, LMOD2, KNG1,
SLITRK2, MAFA, OTOA, NPM1P9, KCNE1, RP11-451H23.2, BANF1P3, RIPPLY3, SLC25A33, THRAP3P1, DGAT2, AC092106.2, ADAMTS18, CTC-398G3.6, MOBP, CTD-2063L20.1, SLX9P1, RPS10P27, CBX3P9, FCF1, HNRNPA3P3, SCLY, C1QL4, AURKB, TBR1,
HSP90AB3P, RP11-112J1.3, ANKRD34A, ADPRHL1, H2BC13, HMGB1P12, ZNF688, EMCN, RP3-407E4.4, RP11-110J1.2, ANXA2P2, HSPA8P5, DPPA4, HNRNPA1P57, KRT18P38, CICP27, CERS5, H3C8, GABARAPL3, ZNF331, RPL36AP45, RP11-175P19.2, RPS10P28, CALM2P3, AC008686.1,
CTD-2311A18.1, NACAP2, FAM110D, RP11-959F10.5, MYO19, RPS4XP2, CTC-534B23.1, CTB-50L17.10, NPM1P41, RP11-175B9.3, ACTBP11, PCBD2, RP11-335F8.2, ZNF98, MAS1, HMGB1P11, CD180, RP11-820K3.2, RANBP1, AC004019.10, CCL16, PSG9, RPL10L, RPL6P12, RP11-333E13.4,
RPSAP75, RPL36A-HNRNPH2, PNLIPRP1, DDX39A, ALPG, AFF2, HS3ST4, SLC16A10, RP11-79L9.2, TSPAN32, HSPB9, KRT18P36, KCNA7, LIG1, PHB1P9, SPIB, RPL5P25, RP11-889L3.1, RPL29P25, RP11-533F5.2, SETP2, GAPDHP60, H3C15, H3C14, SHISA9

Transcription factor: DPF1 (double PHD fingers 1)
